Organism: Homo sapiens
Source: Harmonizome dataset GeneRIF Biological Term Annotations
Set type: biological term
Association: gene-biological term associations from literature-supported statements describing functions of genes
Measurement: association by literature curation

Genes (46):
AGAP2 BCL2L1 BRMS1 BST2 CCNT1 CEP55 CHCHD7 CLU COIL DES EZR FEZ1 FGA GUCY1B1 HEXIM1 IKBKG KCNQ4 LMNB1 LRRFIP1 NDC80 NHEJ1 ORAI1 PDCD6IP PPP1R12A PPP1R12B
PPP2CA PRKG1 RHOA RND3 SCOC SKA1 SKA2 SKA3 SMC2 STIM1 STRN3 TARDBP TF TGFB1 TMOD1 TPM1 VASP VIM WRN XRCC4 YWHAZ

Gene list: coiled
